Abnormal cerebellum morphology
Homo sapiens, Human Phenotype Ontology gene annotations

Any structural abnormality of the cerebellum.

Identifier: HP:0001317
Synonyms: Abnormality of the cerebellum; Cerebellar abnormalities; Cerebellar abnormality; Cerebellar anomaly; Cerebellar signs
Parent terms: is a Abnormal metencephalon morphology
Child terms with annotated genes: Cerebellar atrophy (491); Chiari malformation (111); Abnormal cerebellar vermis morphology (407); Cerebellar cyst (175); Olivopontocerebellar atrophy (8); Cerebellar hemangioblastoma (2); Fusion of the cerebellar hemispheres (6); Cerebellar dysplasia (24); Cerebellar calcifications (14); Aplasia/Hypoplasia of the cerebellum (557); Abnormal cerebellar peduncle morphology (17); Enlarged cerebellum (7); Cerebellar gliosis (4); Cerebellar edema (3); Abnormal cerebellar cortex morphology (5); Rhombencephalosynapsis (16); Abnormal dentate nucleus morphology (21); Dysplastic gangliocytoma of the cerebellum (2)
Further genes annotated only to more specific terms: 1000

Genes with this phenotype in their diseases (80):
- GMPPB (GDP-mannose pyrophosphorylase B): Congenital muscular dystrophy with cerebellar involvement (ORPHA:370959, frequent)
- SPTLC1 (serine palmitoyltransferase long chain base subunit 1): Juvenile amyotrophic lateral sclerosis (ORPHA:300605, occasional)
- RAB18 (RAB18, member RAS oncogene family): Micro syndrome (ORPHA:2510, occasional)
- MT-ATP6 (mitochondrially encoded ATP synthase 6): MT-ATP6-related mitochondrial spastic paraplegia (ORPHA:320360, occasional)
- SMARCB1 (SWI/SNF related BAF chromatin remodeling complex subunit B1): Meningioma (ORPHA:2495, occasional)
- TRMT2B (tRNA methyltransferase 2B): Juvenile amyotrophic lateral sclerosis (ORPHA:300605, occasional)
- TBC1D20 (TBC1 domain family member 20): Micro syndrome (ORPHA:2510, occasional)
- HESX1 (HESX homeobox 1): Hypothyroidism due to deficient transcription factors involved in pituitary development or function (ORPHA:226307, occasional)
- UBQLN2 (ubiquilin 2): Juvenile amyotrophic lateral sclerosis (ORPHA:300605, occasional)
- POMGNT1 (protein O-linked mannose N-acetylglucosaminyltransferase 1 (beta 1,2-)): Congenital muscular dystrophy with cerebellar involvement (ORPHA:370959, frequent)
- DARS2 (aspartyl-tRNA synthetase 2, mitochondrial): Leukoencephalopathy with brain stem and spinal cord involvement-high lactate syndrome (ORPHA:137898, frequent)
- SMPD1 (sphingomyelin phosphodiesterase 1): Chronic visceral acid sphingomyelinase deficiency (ORPHA:77293, very rare)
- ZNF335 (zinc finger protein 335): Microcephalic primordial dwarfism due to ZNF335 deficiency (ORPHA:329228, very frequent)
- POMT2 (protein O-mannosyltransferase 2): Congenital muscular dystrophy with cerebellar involvement (ORPHA:370959, frequent)
- POU1F1 (POU class 1 homeobox 1): Hypothyroidism due to deficient transcription factors involved in pituitary development or function (ORPHA:226307, occasional)
- SPART (spartin): Troyer syndrome (OMIM:275900); Autosomal recessive spastic paraplegia type 20 (ORPHA:101000, frequent)
- RAB3GAP1 (RAB3 GTPase activating protein catalytic subunit 1): Micro syndrome (ORPHA:2510, occasional)
- AP1S2 (adaptor related protein complex 1 subunit sigma 2): Fried syndrome (ORPHA:85335, occasional)
- LHX4 (LIM homeobox 4): Hypothyroidism due to deficient transcription factors involved in pituitary development or function (ORPHA:226307, occasional)
- TERT (telomerase reverse transcriptase): Meningioma (ORPHA:2495, occasional)
- SORD (sorbitol dehydrogenase): Juvenile amyotrophic lateral sclerosis (ORPHA:300605, occasional)
- MT-CYB (mitochondrially encoded cytochrome b): Histiocytoid cardiomyopathy (ORPHA:137675, very rare)
- USP8 (ubiquitin specific peptidase 8): Autosomal recessive spastic paraplegia type 59 (ORPHA:401795)
- NUP133 (nucleoporin 133): Galloway-Mowat syndrome 8 (OMIM:618349)
- BAP1 (BRCA1 associated deubiquitinase 1): Meningioma (ORPHA:2495, occasional)
- BRAT1 (BRCA1 associated ATM activator 1): neurodevelopmental disorder with cerebellar atrophy and with or without seizures (OMIM:618056)
- SPG11 (SPG11 vesicle trafficking associated, spatacsin): Juvenile amyotrophic lateral sclerosis (ORPHA:300605, occasional)
- NUBPL (NUBP iron-sulfur cluster assembly factor, mitochondrial): mitochondrial complex I deficiency, nuclear type 21 (OMIM:618242)
- ALS2 (alsin Rho guanine nucleotide exchange factor ALS2): Juvenile amyotrophic lateral sclerosis (ORPHA:300605, occasional)
- GFM2 (GTP dependent ribosome recycling factor mitochondrial GFM2): Combined oxidative phosphorylation defect type 39 (ORPHA:565624, frequent)
- TRAF7 (TNF receptor associated factor 7): Meningioma (ORPHA:2495, occasional)
- GNE (glucosamine (UDP-N-acetyl)-2-epimerase/N-acetylmannosamine kinase): Juvenile amyotrophic lateral sclerosis (ORPHA:300605, occasional)
- SUFU (SUFU negative regulator of hedgehog signaling): Meningioma (ORPHA:2495, occasional); Joubert syndrome 32 (OMIM:617757)
- PDGFB (platelet derived growth factor subunit B): Meningioma (ORPHA:2495, occasional)
- SACS (sacsin molecular chaperone): Autosomal recessive spastic ataxia of Charlevoix-Saguenay (ORPHA:98, frequent)
- PRNP (prion protein (Kanno blood group)): Gerstmann-Straussler-Scheinker syndrome (ORPHA:356, frequent); inherited Creutzfeldt-Jakob disease (OMIM:123400)
- B4GALNT1 (beta-1,4-N-acetyl-galactosaminyltransferase 1): Autosomal recessive spastic paraplegia type 26 (ORPHA:101006, occasional)
- DNAJC5 (DnaJ heat shock protein family (Hsp40) member C5): ceroid lipofuscinosis, neuronal, 4 (Kufs type) (OMIM:162350)
- HLA-DQB1 (major histocompatibility complex, class II, DQ beta 1): inherited Creutzfeldt-Jakob disease (OMIM:123400)
- KIAA0586 (KIAA0586): Joubert syndrome with Jeune asphyxiating thoracic dystrophy (ORPHA:397715, occasional)
- SPG21 (SPG21 abhydrolase domain containing, maspardin): Autosomal recessive spastic paraplegia type 21 (ORPHA:101001, occasional)
- FKRP (fukutin related protein): Congenital muscular dystrophy with cerebellar involvement (ORPHA:370959, frequent)
- RAB3GAP2 (RAB3 GTPase activating non-catalytic protein subunit 2): Micro syndrome (ORPHA:2510, occasional)
- THOC2 (THO complex subunit 2): intellectual developmental disorder, X-linked, syndromic, Kumar type (OMIM:300957, 6/32)
- FUS (FUS DNA/RNA binding protein): Juvenile amyotrophic lateral sclerosis (ORPHA:300605, occasional)
- ALDH18A1 (aldehyde dehydrogenase 18 family member A1): Autosomal dominant spastic paraplegia type 9A (ORPHA:447753, occasional)
- DPAGT1 (dolichyl-phosphate N-acetylglucosaminephosphotransferase 1): DPAGT1-CDG (ORPHA:86309, occasional)
- PROP1 (PROP paired-like homeobox 1): Hypothyroidism due to deficient transcription factors involved in pituitary development or function (ORPHA:226307, occasional)
- SRD5A3 (steroid 5 alpha-reductase 3): SRD5A3-CDG (ORPHA:324737, frequent)
- EEFSEC (eukaryotic elongation factor, selenocysteine-tRNA specific): neurodevelopmental disorder with progressive spasticity and brain abnormalities (OMIM:621102, 1/1)
- HYCC1 (hyccin PI4KA lipid kinase complex subunit 1): Hypomyelination-congenital cataract syndrome (ORPHA:85163, very frequent); leukodystrophy, hypomyelinating, 5 (OMIM:610532)
- ATP13A2 (ATPase cation transporting 13A2): Juvenile amyotrophic lateral sclerosis (ORPHA:300605, occasional)
- SPTLC2 (serine palmitoyltransferase long chain base subunit 2): Juvenile amyotrophic lateral sclerosis (ORPHA:300605, occasional)
- PPP2R2B (protein phosphatase 2 regulatory subunit Bbeta): Spinocerebellar ataxia type 12 (ORPHA:98762, frequent)
- SYNE1 (spectrin repeat containing nuclear envelope protein 1): Juvenile amyotrophic lateral sclerosis (ORPHA:300605, occasional)
- SLC52A3 (solute carrier family 52 member 3): Brown-Vialetto-van Laere syndrome 1 (OMIM:211530)
- CACNA1G (calcium voltage-gated channel subunit alpha1 G): Spinocerebellar ataxia type 42 (ORPHA:458803, very frequent)
- POMK (protein O-mannose kinase): Congenital muscular dystrophy with cerebellar involvement (ORPHA:370959, frequent)
- CSPP1 (centrosome and spindle pole associated protein 1): Joubert syndrome with Jeune asphyxiating thoracic dystrophy (ORPHA:397715, occasional)
- SMARCE1 (SWI/SNF related BAF chromatin remodeling complex subunit E1): Meningioma (ORPHA:2495, occasional)
- TARDBP (TAR DNA binding protein): Juvenile amyotrophic lateral sclerosis (ORPHA:300605, occasional)
- SIGMAR1 (sigma receptor chaperone 1): Juvenile amyotrophic lateral sclerosis (ORPHA:300605, occasional)
- CLN3 (CLN3 lysosomal/endosomal transmembrane protein, battenin): neuronal ceroid lipofuscinosis 3 (OMIM:204200)
- SMO (smoothened, frizzled class receptor): Meningioma (ORPHA:2495, occasional)
- POMT1 (protein O-mannosyltransferase 1): Congenital muscular dystrophy with cerebellar involvement (ORPHA:370959, frequent)
- CYP27A1 (cytochrome P450 family 27 subfamily A member 1): Cerebrotendinous xanthomatosis (ORPHA:909, frequent)
- LHX3 (LIM homeobox 3): Hypothyroidism due to deficient transcription factors involved in pituitary development or function (ORPHA:226307, occasional)
- PIK3CA (phosphatidylinositol-4,5-bisphosphate 3-kinase catalytic subunit alpha): Meningioma (ORPHA:2495, occasional)
- PTEN (phosphatase and tensin homolog): Cowden syndrome (ORPHA:201, occasional)
- ZFYVE26 (zinc finger FYVE-type containing 26): hereditary spastic paraplegia 15 (OMIM:270700); Kjellin syndrome (ORPHA:100996, frequent)
- PDHX (pyruvate dehydrogenase complex component X): Pyruvate dehydrogenase E3-binding protein deficiency (ORPHA:255182, very rare)
- CYP7B1 (cytochrome P450 family 7 subfamily B member 1): Autosomal recessive spastic paraplegia type 5A (ORPHA:100986, frequent); hereditary spastic paraplegia 5A (OMIM:270800, very rare)
- GAN (gigaxonin): Giant axonal neuropathy (ORPHA:643, frequent); giant axonal neuropathy 1 (OMIM:256850)
- NF2 (NF2, moesin-ezrin-radixin like (MERLIN) tumor suppressor): Meningioma (ORPHA:2495, occasional); Full NF2-related schwannomatosis (ORPHA:637, occasional)
- ERLIN1 (ER lipid raft associated 1): Autosomal recessive spastic paraplegia type 62 (ORPHA:401785, occasional); Juvenile amyotrophic lateral sclerosis (ORPHA:300605, occasional); hereditary spastic paraplegia 62 (OMIM:615681, 3/3)
- ADGRG1 (adhesion G protein-coupled receptor G1): Bilateral frontoparietal polymicrogyria (ORPHA:101070, frequent)
- AKT1 (AKT serine/threonine kinase 1): Meningioma (ORPHA:2495, occasional)
- WDR37 (WD repeat domain 37): neurooculocardiogenitourinary syndrome (OMIM:618652)
- PLP1 (proteolipid protein 1): Null syndrome (ORPHA:280234, occasional); hereditary spastic paraplegia 2 (OMIM:312920)
- MED12 (mediator complex subunit 12): FG syndrome type 1 (ORPHA:93932, frequent)

Genes in whose patients this phenotype was looked for and not seen (2):
- RNF170 : autosomal dominant sensory ataxia 1 (OMIM:608984, 0/1)
- AFG3L2 : optic atrophy 12 (OMIM:618977, 0/23)
